Organism: Homo sapiens
Source: Probes & Drugs

Targets (9):
- CHRM1 (cholinergic receptor muscarinic 1): cellular pActivity 7.18
- CHRM2 (cholinergic receptor muscarinic 2): cellular pActivity 5.91
- CHRM3 (cholinergic receptor muscarinic 3): cellular pActivity 5.47
- CHRM4 (cholinergic receptor muscarinic 4): cellular pActivity 5.41
- CHRM5 (cholinergic receptor muscarinic 5): cellular pActivity 5.57
- CYP2D6 (cytochrome P450 family 2 subfamily D member 6 (gene/pseudogene)): biochemical pActivity 4.49
- HRH1 (histamine receptor H1): cellular pActivity 9.38
- KCNH2 (potassium voltage-gated channel subfamily H member 2): cellular pActivity 6.05
- MACHR-A: biochemical pActivity 6.24

Compound: R-dimethindene
